Kit signaling pathway (GO:0038109)
Rattus norvegicus, miEAA, GO Annotations indirect mature

microRNAs (1):
rno-miR-193b-3p
